Regulator: Maff (Maf bZIP transcription factor F)
Species: Mus musculus
Database: RegNetwork

Targets (6):
- Mms19 (MMS19 cytosolic iron-sulfur assembly component)
- Oxtr (oxytocin receptor)
- Hbb-y (hemoglobin Y, beta-like embryonic chain)
- Il1b (interleukin 1 beta)
- Hbb-bh1 (hemoglobin Z, beta-like embryonic chain)
- Mafk (Maf bZIP transcription factor K)
